Gene set: breast
Species: Homo sapiens
Database: Enrichr library Tissue Protein Expression from ProteomicsDB
Set type: proteins with high abundance in a cell line or tissue by mass spectrometry
Resource: https://www.proteomicsdb.org/

Genes (301):
CUL9, UBTD1, ZBTB26, ANKK1, CXCL13, CEP85, TAF1, BTBD17, PRKN, RBM12B-AS1, GABRQ, MYT1L, IGSF9, GUSBP1, TEKT1, JAK3, MFSD1, ZNF233, APBB2, RNASEK, HAUS4, TULP4, DEGS2, TNFRSF10A, TLCD1,
BMP15, BNIPL, ESCO2, HJV, MITD1, SUFU, SKA1, TPD52L3, TAS1R1, ZDHHC12, BEST1, PNPLA2, CDC26, CD96, ERCC6L, ANKRD9, ZNF385B, CPEB2, CTC1, NSUN6, ZNF407, ANKLE1, ANKRD61, SIGLEC15, RIOK1,
KSR1, ZNF761, TMEM135, SCN1A, CCND1, SIDT1, SAC3D1, ORAI1, SPAG1, TUBA3E, DHDDS, TICAM1, GLB1L2, HAUS1, CRIPT, ATG2A, KCTD6, ORC6, TRIM6, MED13L, DDX4, C1QTNF5, ODAD2, POMGNT1, GPR183,
KCNH1, DAGLB, XPC, SHKBP1, PRPF18, KRT73, NIBAN3, ST3GAL3, WDR35, TAAR1, SNX11, RAB26, STAP2, NKX2-5, PYDC1, DHRS13, OR10G6, MYO3B, RIN1, ABCA11P, EDARADD, FKRP, RAD21L1, ZNF568, PLPP2,
HAP1, TLK2, TYW3, ELAVL3, CCDC78, PLAT, SGCZ, C1orf94, F2R, RHOBTB1, CCNH, DNAAF2, TEC, TMUB2, AURKA, ATG4A, ITGA10, PSMC3IP, CITED1, SYNGAP1, FADS1, SPRY1, TIGD2, BPIFC, DZANK1,
ZNF516, ELOVL2, OR2T1, NEU4, BMP2, DNALI1, RHPN1, JKAMP, ABCD4, SPTSSB, RPUSD3, STAMBPL1, TBC1D9, OR8I2, PDP2, KIFC1, PPP1R36, SLC20A1, GREB1, SLC5A8, SCUBE2, ZNF182, IL21R, RHOD, ZNF285CP,
YIPF2, MKRN3, MED8, SPI1, SGMS1, AURKB, UBE2S, APOA5, ATP13A2, OR2F2, ZFP92, MAGEB3, NBPF3, UBASH3B, KIFC3, LACC1, ZNF197, SLC35C1, CELSR3, KIF2C, CLIP4, SLC25A29, TRIL, ZNF665, RUSC1,
TMEM168, MPP2, ACVRL1, PCDH11X, DCAF5, DNMBP, ZNF449, DNAJC6, ECM2, OR6K6, LY6G6F, KLHL11, RGS4, FAM110C, CATSPER4, FXYD6P3, FBXO8, DGKH, WDR83OS, TAT, ITPKA, PRAMEF20, TSPAN32, LARGE1, SPRY4,
DHX58, ZNF394, PDILT, SMURF1, AR, PIKFYVE, ANAPC10, BTN2A1, FBXL5, NACAD, PHOSPHO1, CFAP54, CABP4, TMIGD1, POLD4, SLC25A30, ATP6V0D2, FLT4, TMEM38A, GNA12, TUBGCP4, PAK5, ZNF217, TXNDC15, SLC35B3,
MYCN, NSL1, FSD2, NUP42, SMURF2, MED10, WHR1, KIF4A, TGFBR2, TMEM161A, RTN4R, SGK3, DCUN1D4, MTMR11, FRAT1, METTL8, NCAPG2, ADARB2, ZFYVE27, CCNB1, ODC1, NEMP2, CDC42SE2, ATP8B2, TMEM71,
MMP13, SUZ12, MEI1, SNURFL, SLC43A3, UHMK1, IL33R, PIGW, CASD1, CHEK1, NDFIP1, INSRR, CRHR1, CUX2, METTL21A, C6orf163, RNF157, TP53, FANCA, TRPV4, IL24, SHPRH, CDAN1, MBOAT2, PLK4,
ESPL1, COL13A1, MMP12, DHX40, PLEKHH3, MARCHF2, EXTL1, HELZ, ESR1, SLC2A10, NXF5, ADAMTS3, ENPP5, CDKAL1, FBXO11, STEAP2, TCERG1L, CIMIP5, CYP4Z1, LRP5, SLC61A1, CPT1C, C11orf71, CHPF, RGS9,
TDRD6
